Organism: Danio rerio
Source: FishEnrichr library GO Biological Process 2018
Set type: genes annotated to a Gene Ontology biological process

Genes (10):
- clstn1 (calsyntenin 1)
- clstn2a (calsyntenin 2a)
- clstn3 (calsyntenin 3)
- popdc1 (popeye domain cAMP effector 1)
- rims1b (regulating synaptic membrane exocytosis 1b)
- rims2a (regulating synaptic membrane exocytosis 2a)
- rims2b (regulating synaptic membrane exocytosis 2b)
- rims3 (regulating synaptic membrane exocytosis 3)
- rims4 (regulating synaptic membrane exocytosis 4)
- si:ch211-276c2

Set: positive regulation of signaling (GO:0023056)
